Low plasma citrulline
Homo sapiens, DisGeNET, all sources

UMLS: C1839532
Class: Finding

Score 0.1 to 0.3 (14):
CPS1, MT-ATP6, MT-ND1, MT-ND2, MT-ND3, MT-ND4, MT-ND5, MT-ND6, MT-TK, MT-TL1, MT-TV, MT-TW, OTC, PCK1
